Disease: developmental and epileptic encephalopathy 29
Species: Xenopus laevis
Database: Alliance of Genome Resources disease annotations
Description: A developmental and epileptic encephalopathy characterized by onset in the first months of life of refractory myoclonic seizures, poor overall growth, congenital microcephaly with cerebral atrophy and impaired myelination on brain imaging, spasticity with abnormal movements, peripheral neuropathy, and poor visual fixation that has material basis in homozygous or compound heterozygous mutation in the AARS1 gene on chromosome 16q22.
Identifier: DOID:0080451
Synonyms: DEE29; early infantile epileptic encephalopathy 29; EIEE29
Parent terms: is a early infantile epileptic encephalopathy; is a autosomal recessive disease; is a developmental and epileptic encephalopathy
Evidence codes: IEA electronic annotation

Associated genes (1):
- aars1.L (alanyl-tRNA synthetase 1 L homeolog): implicated via orthology, IEA based on AARS1 (Hsa)
